Organism: Homo sapiens
Source: Comparative Toxicogenomics Database

Marker or mechanism genes (4):
- ADCYAP1 (adenylate cyclase activating polypeptide 1): PMID 17658665
- CACNA1C (calcium voltage-gated channel subunit alpha1 C): PMID 28696432
- MAPT (microtubule associated protein tau): PMID 24556215
- RAI1 (retinoic acid induced 1): PMID 18285828

Disease: Psychomotor Agitation
Identifier: MESH:D011595
